Transcription factor: BNC2 (basonuclin zinc finger protein 2)
Organism: Homo sapiens
Source: ChEA3, GTEx co-expression library
Content: the 300 genes whose expression follows the factor's most closely across GTEx samples

Co-expressed genes (300):
TSHZ3, NRP2, GLI2, TMEM200B, NR2F2, BNC2-AS1, EVC, COL6A1, ISLR, SYTL4, TTC28, SMARCE1, HOXD3, HOXD4, CNTLN, DIO3OS, DENND2B, KANK2, NFATC4, ADAMTS9-AS2, PBX1, NR2F2-AS1, SH3PXD2A, LAMA4, VPS13B,
FKBP7, PCOLCE-AS1, MXRA8, ADAM33, EHBP1, COL5A1, FBXL7, GLI3, ZNF665, EVC2, ROR2, HCG11, RYK, SEMA3C, PARVA, EMILIN1, OSR2, LRRN4CL, STON1, PRDM5, TCEAL4, ADGRA2, FRMD6-AS2, TEAD1, PODN,
NEK9, PRICKLE1, ZNF354C, TULP3, PDZRN3, GPR161, RAB34, TIMP2, IGFBP5, OLFML3, WT1-AS, MAMDC2, COL16A1, KCNQ1OT1, COL6A2, ATP2B4, DTWD1, STARD13, ABCA10, HOXA11, MRGPRF, TGFB1I1, SULF2, PDGFRA, DCHS1,
ANTXR2, ADRB3, OLFML2A, SEMA4C, SSC5D, STARD9, ZNF503, PARD3B, CEP89, KIF7, DVL3, TMEM98, PKDCC, UBE2Q2P1, SGCE, DNAJC13, SCN7A, ZNF214, DNM3OS, NPHP3, SYDE1, ZNF559, SRRM1, CAVIN1, WWTR1,
MARVELD1, TNRC18, SMAD5, PABPC5, SUPT20HL1, FER, ABL1, DUBR, LRCH3, AHNAK, MATN2, IL17RD, TCEAL1, PTGFR, ERCC6L2, C1S, RAB3IL1, AFAP1, MRGPRF-AS1, SPART-AS1, NID1, GJC1, RASSF8, WDR35, EGFL8,
EPB41L2, TET1, LINC02268, FAM138B, MEIS1, ZNF516, GAS1RR, HOXD10, CD81, ZNF496, HOXD9, FOXL2NB, ZNF280D, SENP6, GAS1, ABCA8, PRIMA1, WT1, CEP290, SENP7, FOXP2, ARNT, HAND2-AS1, ANKFY1, U2SURP,
FERMT2, TGFBR3, STX2, HSPG2, BAG2, CHST14, PRIMPOL, DCP1B, PPT2, POGLUT3, ZNF512, BOC, ZEB1, ABCA9, ADAMTSL1, SMAD4, MSH6, PAPLN, HOXC5, DDR2, PRKD3, TRPC1, FGF7, TRIOBP, EFEMP2,
ZFTA, PDGFRL, ARHGEF10, CACNA1H, LATS1, ZNF471, ATP8B2, LGALS1, SFRP4, TBC1D2B, HOXD11, PBRM1, SMO, ZNF300, MTAP, CRTAP, TTC23, GLI1, RBM43, ZKSCAN8, MFAP5, FGFR1, SIX5, ZNF609, ARMCX4,
EXT2, SH3D19, SLC37A3, TCF23, IGFBP6, NID2, MYLK, TCF12, FOXL2, ZFX, STK3, CTF1, DCN, CPZ, PDZRN4, RPL5, FOXD3, CALHM2, CLMP, ZMYM1, HECTD2, SUPT20HL2, SPART, LINC01638, ZBTB8A,
CDH11, THBS3, PLEKHH2, CC2D2A, ARMCX1, CHRDL1, ZNF311, EML2, ZNF333, GLT8D2, TNXB, TBC1D19, EMILIN3, ZNF558, RAI14, LIMS2, RAB40A, CNPY4, PGR, LPAR4, ADAMTS19, CDON, RBMS1, PTK7, DENND6A,
MAP4K5, RAB23, ZNF32-AS2, CORO1C, LAMC1, FAM114A1, ZNF343, GFOD3P, MIR100HG, FLRT2, NPR2, MEX3A, BCL9, ANGPTL1, LTBP4, ZSCAN23, METAP1D, CDK15, GABPB2, ZNF783, PHF2, TMEM109, ABI3BP, LSM14A, BMP3,
EHD2, CD99, LZTS2, CTDSP2, INVS, PPP1R12A, DET1, CALD1, LINC01798, DYNC2H1, HAND2, CEP120, COL6A4P1, BMPR1A, DVL2, ILK, PIK3R1, FOXD3-AS1, PRICKLE2, PLEKHA4, PDLIM4, CPSF6, HOXD8, AFAP1-AS1, PGM5
